Ganglioside GM1 (d18:1/26:0)
Homo sapiens, Harmonizome dataset HMDB Metabolites of Enzymes

Link: http://www.hmdb.ca/metabolites/HMDB04861
Set type: metabolite
Association: protein-metabolite associations by manual literature curation
Measurement: association by literature curation

Genes (50):
B3GALT4, B3GALT5, B3GNT5, CD1A, CD1B, CD1C, CD1D, CD1E, CPTP, GBA2, GBGT1, GLB1, GLTP, GLTPD2, GM2A, GPAA1, LBP, LCT, NEU1, NEU2, NEU3, NEU4, NPC2, PIGA, PIGB,
PIGC, PIGF, PIGG, PIGH, PIGK, PIGL, PIGM, PIGN, PIGO, PIGP, PIGQ, PIGS, PIGT, PIGU, PIGV, PIGW, PIGX, PIGY, PIGZ, PLEKHA8, PLEKHA8P1, ST3GAL1, ST3GAL4, ST3GAL5, ST8SIA1
